ligand-gated calcium channel activity
Rattus norvegicus, Gene Ontology annotations

Enables the transmembrane transfer of a calcium ions by a channel that opens when a specific ligand has been bound by the channel complex or one of its constituent parts.

Identifier: GO:0099604
Parent terms: is a calcium channel activity; is a ligand-gated monoatomic cation channel activity
Child terms with annotated genes: intracellularly gated calcium channel activity (14); glutamate-gated calcium ion channel activity (10); pH-gated calcium channel activity (1)
Aspect: molecular function
Evidence codes: IBA biological aspect of ancestor; IDA direct assay; IEA electronic annotation; IMP mutant phenotype; ISO sequence orthology; ISS sequence or structural similarity

Genes annotated directly (7):
- Gria1 (glutamate ionotropic receptor AMPA type subunit 1): enables, IDA PMID:1709304
- Gria3 (glutamate ionotropic receptor AMPA type subunit 3): enables, IDA PMID:1709304
- Trpm2 (transient receptor potential cation channel, subfamily M, member 2): enables, ISS; IBA; ISO
- Trpm8 (transient receptor potential cation channel, subfamily M, member 8): enables, IBA
- P2rx1 (purinergic receptor P2X 1): enables, IEA; ISO
- P2rx4 (purinergic receptor P2X 4): enables, IMP (occurs in microglial cell; part of cellular response to ATP) PMID:17299767; IEA; ISO
- Mcoln1 (mucolipin TRP cation channel 1): enables, ISO

Further genes annotated to more specific terms (21):
Asic3, Bnip1, Gria2, Grik1, Grik2, Grik3, Grin1, Grin2a, Grin2b, Grin2d, Itpr1, Itpr2, Itpr3, Mcoln3, Ryr1, Ryr2, Ryr3, Tpcn1, Tpcn2, Trpa1, Trpv1
